Structure: R5BL
Species: Caenorhabditis elegans
Database: Alliance of Genome Resources curated wild-type expression
Description: Post-embryonic cell of pedigree V6L.ppppaapa, male sensory rays, neuron, darkly staining tip, open to outside.
Identifier: WBbt:0004022
Synonyms: V6L.ppppaapa
Parent terms: is a post-embryonic cell; is a R5B; part of ray 5 left

Genes expressed here (32):
- sop-3 (Mediator complex subunit 1;Mediator of RNA polymerase II transcription subunit 1.1): (Nematoda Life Stage, in situ reporter) PMID:11171401
- bbs-1 (BBSome complex member BBS1): (Nematoda Life Stage, in situ reporter) PMID:14520415
- nphp-4 (uncharacterized protein): (Nematoda Life Stage, in situ reporter) PMID:15817158
- flp-6 (QQDSEVEREMM): (Nematoda Life Stage, in situ reporter) PMID:15081363
- mab-3 (Protein male abnormal 3): (Nematoda Life Stage, in situ reporter) PMID:11003845
- bbs-5 (BBSome complex member bbs-5): (Nematoda Life Stage, in situ reporter) PMID:15137946
- eat-20 (Abnormal pharyngeal pumping eat-20): (Nematoda Life Stage, immunohistochemistry) PMID:10655217
- cwp-5 (Coexpressed With Polycystins): (Nematoda Life Stage, in situ reporter) PMID:20223935
- osm-5 (Intraflagellar transport protein 88 homolog): (Nematoda Life Stage, in situ reporter) PMID:11290289; (Nematoda Life Stage, immunohistochemistry) PMID:11290289
- atp-2 (ATP synthase subunit beta, mitochondrial): (Nematoda Life Stage, in situ reporter) PMID:15563610
- osm-12 (BBSome complex member bbs-7): (Nematoda Life Stage, in situ reporter) PMID:14520415
- arl-6 (ADP-ribosylation factor-like protein 6): (Nematoda Life Stage, in situ reporter) PMID:15314642
- ins-2 (putative insulin-like peptide beta-type 2): (Nematoda Life Stage, in situ reporter) PMID:11274053
- pkd-2 (Polycystin-2): (Nematoda Life Stage, immunohistochemistry) PMID:11553327; (Nematoda Life Stage, in situ reporter) PMID:15563610; 5 more
- che-2 (WD_REPEATS_REGION domain-containing protein): (Nematoda Life Stage, in situ reporter) PMID:10518500
- flp-17 (FMRF-Like Peptide): (Nematoda Life Stage, in situ reporter) PMID:15081363
- bbs-8 (Tetratricopeptide repeat protein 8): (Nematoda Life Stage, in situ reporter) PMID:14520415
- che-13 (Intraflagellar transport protein che-13): (Nematoda Life Stage, in situ reporter) PMID:12651157
- unc-130 (Forkhead box protein unc-130): (Nematoda Life Stage, in situ reporter) PMID:11018016
- osm-9 (Ion transport domain-containing protein): (Nematoda Life Stage, in situ reporter) PMID:18037411
- gly-2 (Alpha-1,6-mannosylglycoprotein 6-beta-N-acetylglucosaminyltransferase): (Nematoda Life Stage, in situ reporter) PMID:11937505
- lov-1 (Location of vulva defective 1): (Nematoda Life Stage, in situ reporter) PMID:10517638; (Nematoda Life Stage, in situ reporter) PMID:15563610
- klp-6 (Kinesin-like protein): (Nematoda Life Stage, in situ reporter) PMID:15753033
- stam-1 (Signal transducing adapter molecule 1): (Nematoda Life Stage, in situ reporter) PMID:17581863
- mab-20 (Semaphorin-2A): (Nematoda Life Stage, in situ reporter) PMID:10648234
- arl-13 (ADP-ribosylation factor-like protein 13B): (Nematoda Life Stage, in situ reporter) PMID:15314642
- mec-6 (Mechanosensory abnormality protein 6): (Nematoda Life Stage, in situ reporter) PMID:12478294
- ceh-13 (Homeobox protein ceh-13): (Nematoda Life Stage, in situ reporter) PMID:12812794
- nphp-1 (Nephrocystin-1-like protein): (Nematoda Life Stage, in situ reporter) PMID:15817158
- flp-5 (GAKFIRF-amide): (Nematoda Life Stage, in situ reporter) PMID:15081363
- bbs-2 (BBSome complex member bbs-2): (Nematoda Life Stage, in situ reporter) PMID:14520415
- ldb-1 (LIM domain-binding protein 1;LIM interaction domain-containing protein): (Nematoda Life Stage, in situ reporter) PMID:10993673
